Organism: Homo sapiens
Source: Enrichr library PheWeb 2019
Set type: genes mapped to variants associated with a trait
Resource: http://pheweb.sph.umich.edu/

Genes (41):
A2ML1, AC131935.1, ADGB, ALG10B, CDH18, CPNE8, CYRIA, DDHD1, DDX18, DIAPH2, DKFZP434H0512, DNAJC25, DNAJC25-GNG10, DTHD1, ENSG00000273025, FANCL, FBRSL1, FBXL4, GALNT8, GOLGA7B, GPR158, GRAMD2A, HNF1B, KCNA6, KLF6,
MYO9A, OTOR, PARP6, PCDH9, PCSK2, PKM, PRR23E, PTCHD4, PTEN, SENP8, SHROOM2, SLC30A10, TGFB2, TMEM229A, TRPV2, ZNF483

Gene set: Excessive or frequent menstruation
